# Increased Circulating Calcium Level (MP:0000194)

Organism: Mus musculus
Source: Enrichr library KOMP2 Mouse Phenotypes 2022
Set type: genes associated with a phenotype
Resource: https://www.mousephenotype.org/

Genes (96):
- Lrba (LPS-responsive beige-like anchor)
- Abcd3 (ATP-binding cassette, sub-family D member 3)
- Phykpl (5-phosphohydroxy-L-lysine phospholyase)
- Ttc39a (tetratricopeptide repeat domain 39A)
- Slc9a3 (solute carrier family 9 (sodium/hydrogen exchanger), member 3)
- Ndufs1 (NADH:ubiquinone oxidoreductase core subunit S1)
- Atxn7l2 (ataxin 7-like 2)
- Fam184b (family with sequence similarity 184, member B)
- Gys2 (glycogen synthase 2)
- Itga8 (integrin alpha 8)
- Col4a5 (collagen, type IV, alpha 5)
- Cldnd2 (claudin domain containing 2)
- Cldn16 (claudin 16)
- Rnf144b (ring finger protein 144B)
- Sptlc3 (serine palmitoyltransferase, long chain base subunit 3)
- Ptdss1 (phosphatidylserine synthase 1)
- Ninj2 (ninjurin 2)
- Kcnh6 (potassium voltage-gated channel, subfamily H (eag-related), member 6)
- Mipep (mitochondrial intermediate peptidase)
- Ndfip2 (Nedd4 family interacting protein 2)
- Tmem237 (transmembrane protein 237)
- Duox2 (dual oxidase 2)
- Prelp (proline arginine-rich end leucine-rich repeat)
- Cblif (cobalamin binding intrinsic factor)
- Zdhhc20 (zinc finger, DHHC domain containing 20)
- Grhl3 (grainyhead like transcription factor 3)
- Lrrc3 (leucine rich repeat containing 3)
- Lonrf2 (LON peptidase N-terminal domain and ring finger 2)
- Arpc1b (actin related protein 2/3 complex, subunit 1B)
- Zc3h4 (zinc finger CCCH-type containing 4)
- Aqp3 (aquaporin 3)
- Fads6 (fatty acid desaturase domain family, member 6)
- Lonrf3 (LON peptidase N-terminal domain and ring finger 3)
- Mpi (mannose phosphate isomerase)
- Cpn1 (carboxypeptidase N, polypeptide 1)
- Eftud2 (elongation factor Tu GTP binding domain containing 2)
- Stk39 (serine/threonine kinase 39)
- Dip2b (disco interacting protein 2 homolog B)
- Dnah5 (dynein, axonemal, heavy chain 5)
- Txnip (thioredoxin interacting protein)
- Lepr (leptin receptor)
- Rxfp2 (relaxin/insulin-like family peptide receptor 2)
- Tbc1d30 (TBC1 domain family, member 30)
- Pmpca (peptidase (mitochondrial processing) alpha)
- Hectd1 (HECT domain E3 ubiquitin protein ligase 1)
- Borcs6 (BLOC-1 related complex subunit 6)
- Tmprss6 (transmembrane serine protease 6)
- Gna11 (guanine nucleotide binding protein, alpha 11)
- Sepsecs (Sep (O-phosphoserine) tRNA:Sec (selenocysteine) tRNA synthase)
- Slc16a2 (solute carrier family 16 (monocarboxylic acid transporters), member 2)
- Kctd1 (potassium channel tetramerisation domain containing 1)
- Itch (itchy, E3 ubiquitin protein ligase)
- Ube2i (ubiquitin-conjugating enzyme E2I)
- Casp4 (caspase 4, apoptosis-related cysteine peptidase)
- Ndufs3 (NADH:ubiquinone oxidoreductase core subunit S3)
- Nfatc2ip (nuclear factor of activated T cells, cytoplasmic, calcineurin dependent 2 interacting protein)
- Cxcr2 (C-X-C motif chemokine receptor 2)
- Cpe (carboxypeptidase E)
- Paqr6 (progestin and adipoQ receptor family member VI)
- Wdr37 (WD repeat domain 37)
- Entr1 (endosome associated trafficking regulator 1)
- Gm2a (GM2 ganglioside activator protein)
- Pof1b (premature ovarian failure 1B)
- Duoxa2 (dual oxidase maturation factor 2)
- Gpd1 (glycerol-3-phosphate dehydrogenase 1 (soluble))
- Slc25a4 (solute carrier family 25 (mitochondrial carrier, adenine nucleotide translocator), member 4)
- Sparc (secreted acidic cysteine rich glycoprotein)
- Eif2ak2 (eukaryotic translation initiation factor 2-alpha kinase 2)
- Rnf214 (ring finger protein 214)
- Plekha1 (pleckstrin homology domain containing A1)
- Foxj3 (forkhead box J3)
- Cachd1 (cache domain containing 1)
- Kdm4c (lysine (K)-specific demethylase 4C)
- Nrsn2 (neurensin 2)
- Nfya (nuclear transcription factor-Y alpha)
- Prrg2 (proline-rich Gla (G-carboxyglutamic acid) polypeptide 2)
- App (amyloid beta precursor protein)
- Bace2 (beta-site APP-cleaving enzyme 2)
- Arhgef4 (Rho guanine nucleotide exchange factor 4)
- Zmym4 (zinc finger, MYM-type 4)
- Lrrc41 (leucine rich repeat containing 41)
- Bscl2 (BSCL2 lipid droplet biogenesis associated, seipin)
- Erap1 (endoplasmic reticulum aminopeptidase 1)
- Clcnkb (chloride channel, voltage-sensitive Kb)
- Dnase1l2 (deoxyribonuclease 1-like 2)
- Gimap6 (GTPase, IMAP family member 6)
- Dnajc30 (DnaJ heat shock protein family (Hsp40) member C30)
- Akt2 (Akt serine/threonine kinase 2)
- Slc12a1 (solute carrier family 12, member 1)
- Gpc6 (glypican 6)
- Pdpn (podoplanin)
- Slitrk4 (SLIT and NTRK-like family, member 4)
- Tmem203 (transmembrane protein 203)
- Fam234b (family with sequence similarity 234, member B)
- Mrap2 (melanocortin 2 receptor accessory protein 2)
- Tcf21 (transcription factor 21)
